# protein histidine kinase activity

Organism: Escherichia coli K-12
Source: Gene Ontology annotations
Aspect: molecular function
Evidence codes: EXP inferred from experiment; IDA direct assay; IEA electronic annotation; IMP mutant phenotype

Catalysis of the reaction: ATP + protein L-histidine = ADP + protein phospho-L-histidine.

Genes annotated directly (17):
- atoS (sensor histidine kinase AtoS): enables, EXP PMID:16153782; EXP PMID:18534200; IEA
- barA (sensor histidine kinase BarA): enables, IDA PMID:11022030; IEA
- basS (sensor histidine kinase BasS): enables, IDA PMID:8282725; IEA
- CheA(L): enables, IDA PMID:3185734
- cpxA (sensor histidine kinase CpxA): enables, EXP PMID:9401031; IEA
- cusS (sensor histidine kinase CusS): enables, IDA PMID:15522865; IDA PMID:30530842; IEA
- dcuS (sensor histidine kinase DcuS): enables, IDA PMID:12167640; IEA
- dpiB (sensor histidine kinase DpiB): enables, IDA PMID:19202292; IEA
- envZ (sensor histidine kinase EnvZ): enables, EXP PMID:2668953; IEA
- evgS (sensor histidine kinase EvgS): enables, EXP PMID:26151934; EXP PMID:9535079; IEA
- glnL (protein histidine kinase NtrB): enables, EXP PMID:10074086; EXP PMID:2574599; IDA PMID:2874557; IEA
- glrK (histidine kinase GlrK): enables, IDA PMID:15522865; IEA
- phoQ (sensor histidine kinase PhoQ): enables, EXP PMID:12218035; EXP PMID:12670981; IEA
- pyrS (sensor histidine kinase PyrS): enables, IMP PMID:23222720; IEA
- rcsC (histidine kinase RcsC): enables, IDA PMID:11309126; IEA
- uhpB (sensor histidine kinase UhpB): enables, EXP PMID:11053370; EXP PMID:11739766; IEA
- zraS (sensor histidine kinase ZraS): enables, IDA PMID:15522865; IEA

Genes annotated directly: enables, IEA (12):
- arcB (sensor histidine kinase ArcB)
- baeS (sensor histidine kinase BaeS)
- btsS (high-affinity pyruvate receptor)
- creC (sensory histidine kinase CreC)
- hprS (sensor histidine kinase HprS)
- kdpD (sensor histidine kinase KdpD)
- narQ (sensor histidine kinase NarQ)
- narX (sensor histidine kinase NarX)
- phoR (sensor histidine kinase PhoR)
- qseC (sensor histidine kinase QseC)
- rstB (sensor histidine kinase RstB)
- torS (sensor histidine kinase TorS)

Complexes and other annotated entities (1):
- Chemotaxis phosphorelay complex CheA-CheY: enables, IDA PMID:21642453

Further genes annotated to more specific terms (1):
- rcsD (RcsD phosphotransferase)

Identifier: GO:0004673
Synonyms: histidine kinase activity; protein-histidine kinase activity
Parent terms: is a protein kinase activity; is a phosphotransferase activity, nitrogenous group as acceptor
Child terms with annotated genes: phosphorelay sensor kinase activity (30)
